# long QT syndrome 2

Organism: Homo sapiens
Source: Alliance of Genome Resources disease annotations
Evidence codes: IAGP association of genotype and phenotype; IEA electronic annotation

A long QT syndrome that has material basis in dominant inheritance of mutation in the KCNH2 gene on chromosome 7q36.1.

Associated genes (3):
- KCNH6 (potassium voltage-gated channel subfamily H member 6): implicated via orthology, IEA based on kcnh6a (Dre)
- KCNH2 (potassium voltage-gated channel subfamily H member 2): implicated, IAGP
- ALG10B (ALG10 alpha-1,2-glucosyltransferase B): implicated, IAGP

Identifier: DOID:0110645
Synonyms: KCNH2-RELATED LONG QT SYNDROME; LONG QT SYNDROME, BRADYCARDIA-INDUCED; LQT2
Parent terms: is a autosomal dominant disease; is a digenic disease; is a long QT syndrome
